MYD88 Deficiency
Homo sapiens, DisGeNET, all sources

UMLS: C2677092
Class: Disease or Syndrome

Score 0.3 or more (1):
MYD88

Score below 0.1, mostly text-mined (18):
TLR3 TLR4 IRAK4 ATN1 IFNA1 IFNA13 IL6 IL18 LTBR MT-CO2 PTGS2 STAT3 TLR2 DISC1 TLR9 CLEC7A SHARPIN MTCO2P12
